CHLA15
Homo sapiens, Enrichr library DepMap CRISPR GeneDependency CellLines 2023

Set type: genes whose CRISPR knockout reduces the fitness of a cancer cell line
Resource: https://depmap.org/

Genes (464):
CITED2 TSC22D2 LCN10 GATC ZNF273 MRPS35 TMEM240 MRPL47 TRIM28 NOA1 BORCS5 TMEM242 PTMS LAGE3 HMGN1 MRPL46 MRPS30 MRPS2 RARS2 RILP CYP2A13 VOPP1 TBC1D28 NDUFB11 MRPS26
MZT2A GATA3 HPD EXOC8 NDUFS3 UQCC3 TCERG1 SOS1 AGAP9 SLC25A41 DHX40 NABP2 RNF168 UBAP2L SRRM2 UBE2S NDUFB6 FUT2 TXNRD1 IRS2 SNRPA PIGH COX6C OLFML3 PRORP
H1-4 COA6 RCOR2 H2AC8 HCN2 YJEFN3 PRDX2 IMMT SSBP3 ACAP3 SRD5A3 PIK3CA ATN1 PHC1 CDC25A CIAO2A TUBE1 HIGD2A KIFBP C1QTNF9 TAF1D ARID1B C1D KDM5A TDP2
MRPL9 BARD1 HNRNPA2B1 DPPA5 RHOF H2AC25 METTL17 RNF123 MPRIP NSUN4 STN1 PCGF1 HAPSTR1 PDCD6 MTG1 SSX1 BMF SMARCA4 C1orf122 EIF5B NDUFAF4 RANBP1 SERF2 CXXC1 F7
MRPL28 ZFR WDR89 LRRC75A HDAC2 POLG2 CPAMD8 MRPL23 COMMD6 BRD7 JTB EEFSEC MRPL40 PTPRU RHOA ARID1A QRICH1 RPUSD4 KRTAP10-9 TRIT1 BLOC1S3 ATP5ME NDUFB4 H1-2 MRPS25
TSR3 CCDC12 EIF5AL1 REV3L STAG2 INSR FARS2 UQCC1 CANT1 SERHL2 TMX1 MKRN1 ZMYND8 KLF16 AMY2A LSM12 RPUSD3 NDUFA8 ZNF143 FBLIM1 GOLGA6B NPW CEPT1 MRPL50 ANXA8L1
DLX5 PSTK HOXC10 AOC3 EPC2 ATP23 KRTAP5-1 KMT5B ZNF622 HOXD13 MRPL3 SEPSECS ANTXRL ATP5PF PARS2 CLK2 PRDM10 HOXC4 BAZ1B SMARCC1 RRP36 ERCC4 PNKP MYT1 SLC31A1
MTFMT FOXM1 HAP1 MDM2 ACD MRPL58 NDUFS2 UQCR10 RFC1 NASP ZMYM2 PSMG1 LDB1 EIF4H NFKBIE UQCC2 TRAF4 KMT2D NDUFA6 MEMO1 SDHB ZNHIT1 CACNB1 CABP4 HNRNPR
CSH2 SPIC ZFPM1 LIN28B MORF4L1 PEF1 MRPL2 TWF1 COA7 ATP5PO XRCC2 CHTF18 LAMTOR4 C1QTNF4 HAND2 ANKRD49 KDM8 EIF3K GLRX5 GJA3 NAA30 ULBP2 AJM1 ATP5MG C2orf68
ACVR1B CDS2 ZDHHC11 C16orf86 SLC35A1 LIAS PRCC AKIRIN1 PHF12 TRIM61 DOLK COA5 BCAS3 DARS2 G3BP1 H4C5 MZF1 ARF6 CDK6 RNF181 SCG5 PI4KB CEP85 DYNLT1 YPEL1
PDS5A MRPS31 LTF RNASEH2C TRMT61A KRTAP4-3 MUS81 GPRIN2 ZNF425 BRIP1 RBM34 EGLN2 NDUFV1 MRPL24 CCNF POLR1G RBM10 FOXO3 EPOP VPS52 EPN3 PABIR1 BCL2 POLG STAT5A
MRPS7 DDN THAP5 CIT NDUFA1 EARS2 ZFP36L2 C17orf58 H3C4 METTL15 CYC1 TADA3 SEPHS2 SLC39A10 TIMMDC1 HSF1 ZFC3H1 UBE3D SLC25A26 YTHDF2 SLC25A10 RING1 COX5B HNRNPA1 PLAC8
FLOT1 NXT1 DUXA SERPINF1 NDUFS1 POLE3 UBE2Q1 PPM1D SREK1 ADRM1 ADAM11 MRPS18B COIL KIF14 QRSL1 MYO1H MDM4 VTI1B CRAMP1 MYO18A PPA2 HEATR3 NDUFA2 ALK PPME1
MAP2K2 SNRNP48 CAD SIGLEC11 CAMLG MED10 IMPDH2 MSI2 MTERF3 NPEPPS WASHC2C MICOS13 GNL1 EED RGP1 ZFAND5 FURIN IGSF3 UBR5 CDC42SE1 PSPC1 SINHCAF LRRC37B OR1E2 GFM1
MED19 MYG1 UQCRQ KRTAP5-3 PARN CEP43 TEDC2 MRPS9 TAF5L NDUFB8 MAP1LC3B CCDC137 C12orf57 AK2 NDUFC1 KRTAP4-8 ITPK1 GLMN IDH3A GNAQ FDFT1 UQCR11 RCC1L KPNA2 BCS1L
ACR UQCRB SYNCRIP MXRA7 CDIN1 COQ2 MRM2 MRPL15 SUZ12 MRPS6 MT2A CPNE7 MTRF1L APOC1 MTHFD1 EIF3L DCAKD KRAS AARS2 RPIA DDX19A ERAL1 VPS54 CTBP2 ASS1
RTRAF EXOC4 UBE2O SIMC1 PTAR1 DPY19L2 OR2T2 TMEM41B GET1 MICOS10 COX6B1 KRT33A COX11 MEAF6 COXFA4 PDCD6IP SDHA DNLZ H2BC3 POTEH CACNB3 H2AC7 BCL7A ISL1 HES7
REXO2 PLEKHM1 MSL1 ABHD11 WARS2 GJC3 ATP5MC1 UCN MIPEP COX18 PDCD5 COX4I1 CTAGE9 BCOR TPSAB1 CCDC71L INSM2 SSX5 MARCHF9 NAF1 PPM1G SIVA1 MRPL51 CENPP HEXIM1
ZMIZ1 TTYH3 MRPL17 METTL1 INS CTRB2 DSCC1 SLC25A5 MRPS28 GPAT2 AP3S1 PET117 VMA21 HSPA14
